Gene list: gambierol
Species: Homo sapiens
Database: Harmonizome dataset CTD Gene-Chemical Interactions
Link: http://ctdbase.org/detail.go?type=chem&acc=C435770
Set type: chemical
Association: gene-chemical associations by manual literature curation
Measurement: association by literature curation

Genes (14):
- SOD2 (superoxide dismutase 2)
- FAHD1 (FAH domain containing oxaloacetate decarboxylase 1)
- GLO1 (glyoxalase I)
- SEMG1 (semenogelin 1)
- ATP5F1D (ATP synthase F1 subunit delta)
- COMT (catechol-O-methyltransferase)
- HSPB1 (heat shock protein family B (small) member 1)
- PGAM1 (phosphoglycerate mutase 1)
- PRDX6 (peroxiredoxin 6)
- NME1 (NME/NM23 nucleoside diphosphate kinase 1)
- PRDX5 (peroxiredoxin 5)
- KCNA3 (potassium voltage-gated channel subfamily A member 3)
- MYH7 (myosin heavy chain 7)
- PCBP1 (poly(rC) binding protein 1)
